Transcription factor: TFAP2C (transcription factor AP-2 gamma)
Species: Homo sapiens
Database: ChEA3 tissue library, cervix
Content: genes co-expressed with the factor in samples of this tissue

Co-expressed genes (300):
LMO3, RP11-345J4.3, GNPTAB, SLITRK1, ADCY9, FAM178B, HES7, SLC23A3, FOXB1, ROR1, SYCP3, PCNX2, MDGA2, ZNF578, ZNF75A, EMX2, FAM110D, KXD1, CTC1, CDKL1, MON1B, ZNF652, AC074141.3, CCNDBP1, FAM76A,
EFR3B, IL1RAPL1, GBP1P1, SCUBE1, CPEB1, UBTFL11, ELAVL3, AMER3, ZNF610, USF1, PAFAH2, HINT3, ZSCAN2, RP11-628J14.1, ZNF66, SLC4A1, TMC5, LRRC37A, AC006509.7, BROX, PPM1N, HMGN1P14, OPRK1, RP11-325O24.5, NOVA1,
ERBB3, RAB2B, PCSK2, LRRC19, POU2F3, DCLRE1C, GPR35, RNASEH2B, GRIA4, RIPPLY3, C19orf48P, CELF5, PCDHGB6, SLC25A48, GPATCH2, BAG4, NOS1AP, CD180, PPIAL4G, SERAC1, WNK4, GDPGP1, RPS2P45, LRRC4C, CTD-2062F14.2,
FCGR2A, HNF1B, ZNF492, SPATA4, C17orf67, AC091493.1, AC083899.1, MIA2, CACNA1A, CACNA1E, PPIL6, CNDP1, ADAMTS18, MOV10L1, RPS3AP46, ADRB1, PPARA, TRIM72, PRCP, SULT1A1, RP1-34L19.1, FBXL17, MAST3, MVP, SHROOM1,
PSG2, RPSAP46, U2AF1L4, SFI1, ZNF320, ZNF385D, TTC39C, NTNG2, GLDN, TLK1, SHANK1, AC008686.1, CNR2, MYO3B, OSTM1, MIXL1, SIAE, MEMO1, CFAP157, ZSWIM1, AFMID, MIR9-1HG, KCNMB4, NOX4, EMCN,
LIPE, ALG14, RBM43, PCDHB1, KB-1980E6.2, LLNLF-187D8.1, SLC2A3P1, PAX5, ZNF285, FGF8, SLC26A4, LRRC2, IRX2, KCNH6, MIR1915HG, TBR1, ASPRV1, FTH1P2, CCNL1, ZNF333, AL354828.1, ABC7-42418200C9.1, GPLD1, GNRHR2P1, GCM1,
AC004386.4, RP11-475E11.9, DOK2, NUDT4B, NUDT4P2, SLC25A42, GPM6B, RAB12, RP11-1021N1.1, RND2, RPSAP6, RNF122, RP11-788M5.3, ASGR1, RP5-994D16.11, HABP2, MTX1LP, C9orf78, ANKRD13D, LYPD4, ZNF683, MYADML, ATP5MC2P4, DPP6, DNAJB5P1,
RP11-638L3.4, GAPDHP68, RNF5P1, HMGN1P16, OR2A2, PDILT, ABCD4, CT45A9, CT45A8, CD3G, HOOK2, FOXJ1, TPI1P1, SLC60A2P1, KRT18P36, BCLAF1P2, METTL16, MUC17, RP1-203P18.1, PMF1-BGLAP, F8A2, TRIM67, HMGB3P24, FAM234B, MIGA1,
CALHM1, CBX3P9, RP11-350G24.2, RPL21P122, ADD2, NIFKP4, CTD-2521M24.13, ZBTB20, C10orf67, SRGAP2B, RP11-820K3.2, ZNF284, CCL26, KLHDC1, ABC13-48559800H2.1, SLC22A2, USP27X, LDAF1, FMR1, ZNF286B, HTATSF1P1, RP5-928E24.4, GLRA1, TPSB2, ARIH1,
ZNF792, RPL7AP66, FGF18, TCEANC, ICA1L, SLC15A1, ENPP1, ITFG1, EIF4BP7, MTHFD2P1, PIGX, LRRC27, ZNF514, CH507-9B2.1, SLC30A7, FAM124A, SERTAD3, GDF5, BTBD7P1, RP11-29H23.5, SIX3, GNG3, PARD6B, CCNC, MS4A10,
DAAM1, PDE11A, MPP4, DGCR6L, RP11-154D6.2, ARHGAP44, PAK5, SYCE1L, KLLN, ADAM5, RHD, KLK2, HP, PKNOX2, SNHG32, GON4L, BICC1, KCNT1, IBA57, KLHL33, IL18R1, MSX1, AC005086.2, RND1, NKX3-1,
VAMP2, RP11-266L9.1, ATP8A2, LMOD3, PAN3, PLSCR4, RP11-93O17.2, HRNR, CHST14, RP11-483G21.3, LGI1, ZNF483, FAM117A, ZC2HC1C, PLCE1, SLC41A2, AGBL2, ZDHHC15, STAG2, ZNF570, CELF4, KIF19, IPO8P1, PPARG, RP11-288C17.1
